Set: CG8677
Species: Drosophila melanogaster
Database: FlyEnrichr library GO Biological Process 2018
Set type: genes annotated to a Gene Ontology biological process

Genes (142):
- cyc (cycle)
- Brms1 (BRMS1 transcriptional repressor)
- hay (haywire)
- chn (charlatan)
- mle (maleless)
- l(2)k09022 (lethal (2) k09022)
- vnd (ventral nervous system defective)
- Mad (Mothers against dpp)
- Cfp1 (CXXC finger protein 1)
- Eaf (ELL-associated factor)
- pan (pangolin)
- Deaf1 (Deformed epidermal autoregulatory factor-1)
- Nf-YA (Nuclear factor Y-box A)
- shn (schnurri)
- Clk (Clock)
- prd (paired)
- achi (achintya)
- REPTOR-BP (REPTOR-binding partner)
- tou (toutatis)
- en (engrailed)
- CG7691 (uncharacterized protein)
- L (Lobe)
- Nf-YC (Nuclear factor Y-box C)
- toy (twin of eyeless)
- Nup153 (Nucleoporin 153kD)
- TfAP-2 (Transcription factor AP-2)
- Bap60 (Brahma associated protein 60kD)
- Sgf11 (SAGA associated factor 11kDa)
- CG5098 (uncharacterized protein)
- CycC (Cyclin C)
- CG31008 (uncharacterized protein)
- Atf-2 (Activating transcription factor-2)
- gl (glass)
- sisA (sisterless A)
- MED21 (Mediator complex subunit 21)
- xmas (xmas)
- byn (brachyenteron)
- CG2113 (uncharacterized protein)
- hep (hemipterous)
- kn (knot)
- not (non-stop)
- vg (vestigial)
- dimm (dimmed)
- dar1 (dendritic arbor reduction 1)
- CG32767 (uncharacterized protein)
- grh (grainy head)
- mbf1 (multiprotein bridging factor 1)
- CycK (Cyclin K)
- nau (nautilus)
- Ets97D (Ets at 97D)
- CG3347 (uncharacterized protein)
- ash2 (absent, small, or homeotic discs 2)
- Mrtf (Myocardin-related transcription factor)
- Hcf (Host cell factor)
- gcm (glial cells missing)
- Hr39 (Hormone receptor-like in 39)
- chm (chameau)
- Bap170 (Brahma associated protein 170kD)
- Blm (Bloom syndrome helicase)
- tara (taranis)
- Ssdp (Sequence-specific single-stranded DNA-binding protein)
- l(1)sc (lethal of scute)
- zfh2 (Zn finger homeodomain 2)
- mirr (mirror)
- EcR (Ecdysone receptor)
- CG12054 (uncharacterized protein)
- JIL-1 (JIL-1 kinase)
- Dll (Distal-less)
- Tl (Toll)
- wda (will decrease acetylation)
- lolal (lola like)
- TP53INP (Tumor protein p53 inducible nuclear protein)
- mof (males absent on the first)
- bin (biniou)
- comr (cookie monster)
- spt4 (spt4)
- Pcl (Polycomblike)
- ovo (ovo)
- rhi (rhino)
- jing (jing)
- tll (tailless)
- MED30 (Mediator complex subunit 30)
- CG5641 (uncharacterized protein)
- CycH (Cyclin H)
- CG3630 (uncharacterized protein)
- MESR4 (Misexpression suppressor of ras 4)
- lok (loki)
- ey (eyeless)
- abd-A (abdominal A)
- atms (antimeros)
- Myd88 (Myd88)
- odd (odd skipped)
- tna (tonalli)
- Nup50 (Nucleoporin 50kD)
- Sec13 (Secretory 13)
- Eip93F (Ecdysone-induced protein 93F)
- NC2alpha (Negative Cofactor 2alpha)
- Ncoa6 (Nuclear receptor coactivator 6)
- p53 (p53)
- Lpt (Lost PHDs of trr)
- Wdr92 (WD repeat domain 92)
- sim (single-minded)
- Crtc (CREB-regulated transcription coactivator)
- mor (moira)
- CG1603 (uncharacterized protein)
- Su(var)3-3 (Suppressor of variegation 3-3)
- Hsf (Heat shock factor)
- sima (similar)
- acj6 (abnormal chemosensory jump 6)
- lmd (lame duck)
- CG9899 (uncharacterized protein)
- fry (furry)
- hb (hunchback)
- Max (Max)
- CG1602 (uncharacterized protein)
- ash1 (absent, small, or homeotic discs 1)
- Pk34A (Protein kinase at 34A)
- Pdp1 (PAR-domain protein 1)
- Mitf (mitf)
- zen (zerknullt)
- wor (worniu)
- CG10555 (uncharacterized protein)
- osa (osa)
- Nf-YB (Nuclear factor Y-box B)
- Nup98-96 (Nucleoporin 98-96kD)
- opa (odd paired)
- cnc (cap-n-collar)
- gpp (grappa)
- CG3328 (uncharacterized protein)
- her (hermaphrodite)
- hth (homothorax)
- HP1b (Heterochromatin Protein 1b)
- Nipped-B (Nipped-B)
- gce (germ cell-expressed bHLH-PAS)
- akirin (akirin)
- ato (atonal)
- tin (tinman)
- sna (snail)
- Hr38 (Hormone receptor-like in 38)
- pygo (pygopus)
- CG12769 (uncharacterized protein)
- MED10 (Mediator complex subunit 10)
